Gene list: Autosomal Dominant Familial Dystonia
Species: Homo sapiens
Database: Harmonizome dataset DisGeNET Gene-Disease Associations
Link: https://www.disgenet.org/browser/0/1/0/C0752200
Set type: disease
Association: gene-disease associations curated from genetic association studies
Measurement: genetic association by data aggregation from genome-wide association and other genetic association studies

Genes (7):
GNAL, GLRA1, ALDH5A1, KMT2B, THAP1, TOR1A, PRKRA
